Organism: Caenorhabditis elegans
Source: WormEnrichr library Coexpression Predicted GO Biological Process 2018
Set type: genes predicted for the term from their co-expression with genes already linked to it

Genes (200):
aat-5, abts-3, acr-12, acr-2, acy-1, acy-2, aex-3, amt-2, amt-3, avr-14, bug-1, cab-1, cal-4, camt-1, cat-1, cca-1, ccb-1, cdka-1, cdkl-1, cha-1, che-11, che-12, che-3, cho-1, ckk-1,
ckr-2, clip-1, cmk-1, cpna-4, cpna-5, cwp-5, daf-37, daf-38, daf-5, daf-7, deg-3, dgk-1, dkf-2, dop-1, dop-2, dop-3, dop-5, dyn-1, eat-4, egl-10, egl-19, egl-2, egl-21, egl-3, egl-47,
egl-8, F10E7.9, F21D12.3, F54C9.7, flp-1, flp-18, flp-9, frm-3, gar-1, gar-2, gbb-1, gbb-2, gcy-15, gcy-18, gcy-23, gcy-32, gcy-8, glc-3, glr-1, glr-3, glr-5, gnrr-4, gpa-2, gpa-3, gpa-7,
gpcp-1, grk-2, hecw-1, ida-1, ift-139, inpp-1, irk-1, jnk-1, jph-1, kcc-2, kcnl-2, kin-1, kin-29, klu-1, klu-2, kvs-1, lad-2, lgc-30, lgc-38, lgc-39, lgc-4, lgc-41, lgc-46, lgc-50, lgc-56,
lgc-57, lgc-58, lim-4, lite-1, lron-14, M03C11.1, madd-4, mapk-15, marc-5, mec-1, mec-17, mec-18, mec-4, mec-7, mec-9, mgl-2, mgl-3, mod-1, mps-1, nca-2, ncx-4, ncx-5, nhr-6, nlp-14, nmr-1,
npr-16, npr-18, npr-27, npr-28, npr-3, npr-4, olrn-1, osm-1, pde-1, pde-3, pde-4, pdfr-1, plc-1, ptl-1, ptp-3, qui-1, rab-3, rbf-1, rga-6, rimb-1, sad-1, sbt-1, scd-2, ser-2, ser-3,
ser-7, slo-1, slo-2, snet-1, snn-1, snt-1, snt-4, snt-7, sol-1, sta-1, sulp-1, syd-1, tag-180, tax-6, tbc-16, tbc-18, tbc-8, tig-2, tmc-1, tom-1, tpa-1, trk-1, trp-1, trp-2, twk-17,
twk-43, tyra-3, ubc-17, ubc-21, unc-10, unc-103, unc-104, unc-13, unc-14, unc-17, unc-18, unc-2, unc-25, unc-31, unc-36, unc-41, unc-43, unc-58, unc-7, unc-73, unc-77, unc-79, unc-8, unc-80, unc-9

Gene list: purine ribonucleotide biosynthetic process (GO:0009152)
